Disease: proprotein convertase 1/3 deficiency
Species: Homo sapiens
Database: Alliance of Genome Resources disease annotations
Description: A syndrome characterized by severe childhood obesity, hypoadrenalism, hypogonadism, reactive hypoglycaemia, and elevated circulating levels of certain prohormones that has material basis in homozygous or compound heterozygous mutation in the PCSK1 gene on chromosome 5q15.
Identifier: DOID:0111698
Synonyms: obesity and endocrinopathy due to impaired processing of prohormones; obesity due to prohormone convertase I deficiency; obesity with impaired prohormone processing; PCI deficiency; PCSK1-RELATED CONDITION
Parent terms: is a autosomal dominant disease; is a autosomal recessive disease; is a syndrome; is a endocrine system disease; is a obesity
Evidence codes: IAGP association of genotype and phenotype

Associated genes (1):
- PCSK1 (proprotein convertase subtilisin/kexin type 1): implicated, IAGP
